# TG(20:2n6/22:0/22:2(13Z,16Z))

Organism: Homo sapiens
Source: Harmonizome dataset HMDB Metabolites of Enzymes
Set type: metabolite
Association: protein-metabolite associations by manual literature curation
Measurement: association by literature curation

Genes (34):
- MTTP (microsomal triglyceride transfer protein)
- APOC3 (apolipoprotein C3)
- CD36 (CD36 molecule (CD36 blood group))
- P4HB (prolyl 4-hydroxylase subunit beta)
- DGAT2 (diacylglycerol O-acyltransferase 2)
- SLC27A1 (solute carrier family 27 member 1)
- PNLIPRP1 (pancreatic lipase related protein 1)
- LIPG (lipase G, endothelial type)
- CPT1A (carnitine palmitoyltransferase 1A)
- LPL (lipoprotein lipase)
- APOA5 (apolipoprotein A5)
- CPT2 (carnitine palmitoyltransferase 2)
- PNLIP (pancreatic lipase)
- APOA4 (apolipoprotein A4)
- MOGAT3 (monoacylglycerol O-acyltransferase 3)
- PNPLA3 (patatin like domain 3, 1-acylglycerol-3-phosphate O-acyltransferase)
- PLB1 (phospholipase B1)
- APOE (apolipoprotein E)
- LIPC (lipase C, hepatic type)
- DGAT1 (diacylglycerol O-acyltransferase 1)
- CETP (cholesteryl ester transfer protein)
- CES1 (carboxylesterase 1)
- MOGAT2 (monoacylglycerol O-acyltransferase 2)
- MOGAT1 (monoacylglycerol O-acyltransferase 1)
- APOA1 (apolipoprotein A1)
- CPT1B (carnitine palmitoyltransferase 1B)
- LIPA (lipase A, lysosomal acid type)
- PNLIPRP2 (pancreatic lipase related protein 2 (gene/pseudogene))
- LIPE (lipase E, hormone sensitive type)
- PNPLA4 (patatin like domain 4, phospholipase and triacylglycerol lipase)
- CEL (carboxyl ester lipase)
- MGLL (monoglyceride lipase)
- LIPF (lipase F, gastric type)
- APOB (apolipoprotein B)

Link: http://www.hmdb.ca/metabolites/HMDB53332
